high voltage-gated calcium channel activity
Gallus gallus, Gene Ontology annotations

Enables the transmembrane transfer of a calcium ion by a high voltage-gated channel. A high voltage-gated channel is a channel whose open state is dependent on high voltage across the membrane in which it is embedded.

Identifier: GO:0008331
Synonyms: high voltage gated calcium channel activity; high voltage-dependent calcium channel activity
Parent terms: is a voltage-gated calcium channel activity
Aspect: molecular function
Evidence codes: IBA biological aspect of ancestor; IEA electronic annotation; ISS sequence or structural similarity

Genes annotated directly (6):
- CACNA1D (calcium voltage-gated channel subunit alpha1 D): contributes to, IEA | enables, IBA; IEA
- CACNA1A: enables, ISS
- CACNA1S (calcium voltage-gated channel subunit alpha1 S): enables, IEA
- CACNA1B (calcium voltage-gated channel subunit alpha1 B): enables, IEA
- CACNA1C (calcium voltage-gated channel subunit alpha1 C): enables, IBA; IEA; ISS
- CACNB2 (calcium voltage-gated channel auxiliary subunit beta 2): contributes to, IEA | enables, IBA

Genes annotated directly: enables, IBA (6):
- CACNA1E (calcium voltage-gated channel subunit alpha1 E)
- CACNA1H (calcium voltage-gated channel subunit alpha1 H)
- CACNA1I (calcium voltage-gated channel subunit alpha1 I)
- CACNB1 (calcium voltage-gated channel auxiliary subunit beta 1)
- CACNB4 (calcium voltage-gated channel auxiliary subunit beta 4)
- LOC107050029 (serine/arginine repetitive matrix protein 1-like)
